# mitochondrial RNA 5'-end processing (GO:0000964)

Organism: Homo sapiens
Source: miEAA, GO Annotations indirect mature

microRNAs (63):
hsa-miR-1224-5p, hsa-miR-129-5p, hsa-miR-1304-3p, hsa-miR-1304-5p, hsa-miR-1307-3p, hsa-miR-136-5p, hsa-miR-137-3p, hsa-miR-155-5p, hsa-miR-16-5p, hsa-miR-1915-3p, hsa-miR-19a-5p, hsa-miR-19b-1-5p, hsa-miR-19b-2-5p, hsa-miR-31-3p, hsa-miR-3135b, hsa-miR-3150b-3p, hsa-miR-3155a, hsa-miR-3155b, hsa-miR-3187-3p, hsa-miR-3652, hsa-miR-3663-5p, hsa-miR-370-3p, hsa-miR-371b-5p, hsa-miR-372-5p, hsa-miR-373-5p,
hsa-miR-378a-5p, hsa-miR-3915, hsa-miR-4284, hsa-miR-4423-5p, hsa-miR-4430, hsa-miR-4435, hsa-miR-4638-5p, hsa-miR-4689, hsa-miR-4726-3p, hsa-miR-4755-3p, hsa-miR-4772-3p, hsa-miR-4781-3p, hsa-miR-4784, hsa-miR-484, hsa-miR-548s, hsa-miR-5691, hsa-miR-588, hsa-miR-6131, hsa-miR-616-5p, hsa-miR-6501-5p, hsa-miR-652-3p, hsa-miR-6722-5p, hsa-miR-6741-3p, hsa-miR-6759-3p, hsa-miR-6764-5p,
hsa-miR-6782-3p, hsa-miR-6805-3p, hsa-miR-6838-3p, hsa-miR-6840-3p, hsa-miR-6843-3p, hsa-miR-6848-3p, hsa-miR-6858-5p, hsa-miR-6885-3p, hsa-miR-6890-3p, hsa-miR-6893-3p, hsa-miR-744-3p, hsa-miR-7977, hsa-miR-8055
